# Pale Liver (MP:0000603)

Organism: Mus musculus
Source: Enrichr library KOMP2 Mouse Phenotypes 2022
Set type: genes associated with a phenotype
Resource: https://www.mousephenotype.org/

Genes (12):
- Cox5b (cytochrome c oxidase subunit 5B)
- St14 (suppression of tumorigenicity 14 (colon carcinoma))
- Sufu (SUFU negative regulator of hedgehog signaling)
- Rexo1 (REX1, RNA exonuclease 1)
- Myo18a (myosin XVIIIA)
- Vps26c (VPS26 endosomal protein sorting factor C)
- Pkmyt1 (protein kinase, membrane associated tyrosine/threonine 1)
- Med16 (mediator complex subunit 16)
- Bloc1s2 (biogenesis of lysosomal organelles complex-1, subunit 2)
- Mthfd2 (methylenetetrahydrofolate dehydrogenase (NAD+ dependent), methenyltetrahydrofolate cyclohydrolase)
- Tgfbr3 (transforming growth factor, beta receptor III)
- Gjb3 (gap junction protein, beta 3)
